Gene set: PMC8616561-elife-68544-supp1.xlsx-HEK293 CL47 Abundancenorm-HEK 293 CL-47 EPHA3
Species: Homo sapiens
Database: Enrichr library Rummagene kinases
Study: PMC8616561
Set type: gene sets mined from supplementary tables of open-access papers
Resource: https://rummagene.com/

Genes (421):
PIP, MYO1C, SNW1, GGH, LMNB1, TRA2B, MOV10, ECI2, PUF60, DSG1, ANXA2P2, RBM25, HMGB1, EWSR1, KTN1, PA2G4, MARK1, CAPZB, NTPCR, PHB2, PRDX2, CYLD, SF3B3, HERC2, XRN2,
ATP5MGL, PABPC3, RBM14, YLPM1, SRRM1, SF3A3, TRPM6, AP2B1, FABP5P3, IDH3A, GRSF1, CPSF4, VDAC1, SDHA, RBM22, SFPQ, TRA2A, RPN1, HNRNPL, SPTBN1, TBL2, STX5, PDIA4, SF3B5, AP1G1,
RTCB, MBP, VDAC3, RFC4, TBL3, TRPM7, PRSS3P2, TOP1, HNRNPCL2, PRPF31, CDSN, SF3B1, ATP5MG, NSDHL, ATP5PO, CDC5L, PHB1, WFS1, SELENOT, SRSF7, LSM6, API5, SF3A1, DSC1, MUC19,
XIRP2, RAP1BL, SCN2A, NOC4L, ZMAT2, AMOT, ESYT2, RAB21, SPCS2, GIT1, SMC1A, RALY, HACD3, G3BP2, SCRIB, CHTOP, ENY2, PPIE, NKRF, DDX5, TOMM20, RAB7A, EMD, ETFB, GTF2I,
MYH9, PCBP1, FMR1, ELAVL1, ABCD3, ANXA2, HMGB2, SARNP, TUFM, VAPB, CPVL, HNRNPF, SENP1, MTCH2, RAB8A, DHX15, MX1, MRM2, PHF6, NLRP9, TOMM40, RAB10, MYL6, EPPK1, XRCC6,
NPDC1, WDR75, HNRNPC, ACTB, AP2M1, DDX28, CCNK, EMC8, RFC3, PGAM5, ETFA, DDX46, HSD17B10, HSPB1, KIF14, EMG1, DMD, SF3B2, CPSF2, G3BP1, C1QC, RBM17, CLINT1, FXR1, NCOA5,
CNNM3, PDIA6, SNRPD3, CHERP, SNRPA, AGK, MATR3, CSTF2, RTRAF, DNAJC19, PKP1, HNRNPCL1, RAP1B, NEFM, MCM5, UQCRC1, LIMA1, TAF2, WDR33, EMC2, CSE1L, SAFB, HAX1, PRPF3, AGPS,
POLR2A, SNRPD2, EMC7, STAU1, H1-0, ILF2, ZFR, FEN1, TMED9, SRRM2, XAB2, RRBP1, DBR1, PPIB, PSPC1, PDIA3, BNIP1, CPSF3, PABPC1, DKC1, MFF, IRS4, SCFD1, DDX3X, DDX6,
BCAP31, NOP56, UTP15, LMNB2, NOL6, PRDX3, CDC40, EEF1D, NAT10, GRIP1, SPAG1, ILF3, FABP5, CPSF6, PHF5A, UFL1, KIF2A, LARP1, CIRBP, COX6C, PRPF19, RBM6, LSM4, DHX9, RBM14-RBM4,
AP2A2, DDOST, MX2, PCBP2, SSBP1, HCFC1, MMGT1, TRAP1, PPP1CA, STX12, RBM5, ISY1, RBM39, SF3B6, EEF1G, AURKB, DHX35, PRDX1, HMGN5, VAPA, CKAP4, BAG2, TMEM9, MAGT1, DHX36,
SMU1, HNRNPU, PCM1, SRSF9, LAMP2, UTP4, HNRNPD, LSM2, GAR1, AIFM1, RHOA, WDR82, SNRPD1, NPTN, PRSS3, HNRNPK, SPNS1, ALYREF, RPN2, ZNRD2, BAG5, CLPB, ESYT1, RAB5C, RADX,
EMC3, BUB3, ADAR, DRG1, WDR36, SRPRB, NXF1, DDX17, SMC3, HADHB, MAIP1, SYF2, PURA, TMX1, SRSF2, POF1B, WDR18, SRSF1, CLGN, MTDH, LDHA, WDR3, ALDH18A1, CISD2, SBSN,
PABPN1, ASAP2, OGDHL, PRSS1, CPSF7, DECR1, WDR83, PPIL1, DDX21, MYO1B, AQR, VDAC2, TFRC, CDC73, U2SURP, BCAS2, TIAL1, ITGAM, CWC15, SRPRA, HSPA9, PTBP1, GIPC1, HDHD5, SF3B4,
HADHA, MOGS, DAD1, KPNB1, PABPC4, EMC1, STX18, PWP2, POLR2B, PARP1, UPF1, STX8, THEM6, ACAA1, MYH10, TFAM, ERH, TWNK, LSM8, DDX1, U2AF2, RGS11, KHSRP, FLNA, PPP1CB,
ARL15, RBMX, MTPAP, CNNM4, TAF15, SRSF3, RPL14, PLRG1, FUBP3, TOX4, NOLC1, NOL11, POLDIP3, CWC22, NUFIP2, C1QBP, DHX8, HNRNPM, KIF7, FUS, AP2A1, FAF2, TRIM21, SF3A2, HACD2,
PRSS2, APMAP, ACAT1, GANAB, THOC6, MYO1D, UQCRC2, TFB1M, ALDOA, NPM1, SYCP1, HNRNPR, MAP4, PRKRA, ECH1, SYMPK, LBR, CPSF1, PYCR2, BRD2, RPRD2, DLD, RAN, LSM12, TECR,
SFXN1, P4HB, AIMP2, ESRRA, AIMP1, TP53, AZGP1, VTI1B, LMNA, DHX30, DDX41, CNNM2, TRAF4, TAF8, ISY1-RAB43, NONO, SMARCB1, NUDT21, HNRNPCL4, PPIL4, ATP5PD
